Organism: Homo sapiens
Source: Rat Genome Database disease ontology annotations
Evidence codes: IAGP association of genotype and phenotype

Genes annotated directly (1):
- CLN8 (CLN8 transmembrane ER and ERGIC protein): IAGP from OMIM; IAGP from ClinVar PMID:10508524; IAGP from ClinVar PMID:10861296; 2 more

Disease: neuronal ceroid lipofuscinosis 8 northern epilepsy variant
A neuronal ceroid lipofuscinosis that is characterized by onset at 5 to 10 years of age of epilepsy followed by progressive mental retardation and a mixed combination of 'granular,' 'curvilinear,' and 'fingerprint' profile lipopigment patterns and has material basis in a Finnish founder mutation in the CLN8 gene on chromosome 8p23.
Identifier: DOID:0110724
Synonyms: EPMR; Northern epilepsy; Northern epilepsy syndrome; Northern epilepsy variant; northern epilepsy variant, neuronal ceroid lipofuscinosis, Northern epilepsy variant; progressive epilepsy-intellectual disability syndrome, Finnish type
Parent terms: is a autosomal recessive disease; is a neuronal ceroid lipofuscinosis
